Gene set: Abnormal Response To Infection MP:0005025
Species: Mus musculus
Database: Enrichr library MGI Mammalian Phenotype Level 4 2024
Set type: genes associated with a phenotype
Resource: http://www.informatics.jax.org/

Genes (73):
- Apoe (apolipoprotein E)
- Bcl10 (B cell leukemia/lymphoma 10)
- Bcl2l11 (BCL2 like 11)
- Bcl6b (B cell CLL/lymphoma 6, member B)
- Cd3g (CD3 antigen, gamma polypeptide)
- Cd44 (CD44 antigen)
- Clec4d (C-type lectin domain family 4, member d)
- Ctsc (cathepsin C)
- Dck (deoxycytidine kinase)
- Efhd2 (EF hand domain containing 2)
- Erap1 (endoplasmic reticulum aminopeptidase 1)
- Gab2 (growth factor receptor bound protein 2-associated protein 2)
- Hcst (hematopoietic cell signal transducer)
- Hrh1 (histamine receptor H1)
- Ier3 (immediate early response 3)
- Ifnar1 (interferon (alpha and beta) receptor 1)
- Ifnb1 (interferon beta 1, fibroblast)
- Ifng (interferon gamma)
- Ifngr1 (interferon gamma receptor 1)
- Ighm (immunoglobulin heavy constant mu)
- Ikbkb (inhibitor of kappaB kinase beta)
- Il10 (interleukin 10)
- Il13ra1 (interleukin 13 receptor, alpha 1)
- Il1rl1 (interleukin 1 receptor-like 1)
- Il4 (interleukin 4)
- Il9 (interleukin 9)
- Irf1 (interferon regulatory factor 1)
- Irf2 (interferon regulatory factor 2)
- Irf5 (interferon regulatory factor 5)
- Itgax (integrin alpha X)
- Itgb7 (integrin beta 7)
- Jak3 (Janus kinase 3)
- Kdelr1 (KDEL (Lys-Asp-Glu-Leu) endoplasmic reticulum protein retention receptor 1)
- Kdm6b (KDM1 lysine (K)-specific demethylase 6B)
- Klf5 (Kruppel-like transcription factor 5)
- Lgals3 (lectin, galactose binding, soluble 3)
- Map3k8 (mitogen-activated protein kinase kinase kinase 8)
- Mavs (mitochondrial antiviral signaling protein)
- Mcam (melanoma cell adhesion molecule)
- Mmp9 (matrix metallopeptidase 9)
- Myd88 (myeloid differentiation primary response gene 88)
- Ncf1 (neutrophil cytosolic factor 1)
- Ndst2 (N-deacetylase/N-sulfotransferase (heparan glucosaminyl) 2)
- Nlrc4 (NLR family, CARD domain containing 4)
- Nlrp3 (NLR family, pyrin domain containing 3)
- Nos2 (nitric oxide synthase 2, inducible)
- Parp9 (poly (ADP-ribose) polymerase family, member 9)
- Pik3cg (phosphatidylinositol-4,5-bisphosphate 3-kinase catalytic subunit gamma)
- Prkcq (protein kinase C, theta)
- Ptger1 (prostaglandin E receptor 1 (subtype EP1))
- Ptger2 (prostaglandin E receptor 2 (subtype EP2))
- Ptger3 (prostaglandin E receptor 3 (subtype EP3))
- Ptgs2 (prostaglandin-endoperoxide synthase 2)
- Ptprc (protein tyrosine phosphatase receptor type C)
- Pycard (PYD and CARD domain containing)
- Rag1 (recombination activating 1)
- Rbpj (recombination signal binding protein for immunoglobulin kappa J region)
- Samhd1 (SAM domain and HD domain, 1)
- Cd36 (CD36 molecule)
- SERPINA3
- Setdb2 (SET domain, bifurcated 2)
- Spp1 (secreted phosphoprotein 1)
- Sh3glb2 (SH3-domain GRB2-like endophilin B2)
- St3gal4 (ST3 beta-galactoside alpha-2,3-sialyltransferase 4)
- Stat1 (signal transducer and activator of transcription 1)
- Sting1 (stimulator of interferon response cGAMP interactor 1)
- Tbc1d10c (TBC1 domain family, member 10c)
- Ticam1 (TIR domain containing adaptor molecule 1)
- Tlr9 (toll-like receptor 9)
- Trim6 (tripartite motif-containing 6)
- Vav1 (vav guanine nucleotide exchange factor 1)
- Zbtb46 (zinc finger and BTB domain containing 46)
- Zkscan3 (zinc finger with KRAB and SCAN domains 3)
